Organism: Mus musculus
Source: miEAA, NPInter mature

microRNAs (18):
mmu-miR-100-5p, mmu-miR-145a-3p, mmu-miR-145b, mmu-miR-182-5p, mmu-miR-30a-3p, mmu-miR-30b-3p, mmu-miR-30c-2-3p, mmu-miR-30d-5p, mmu-miR-30e-3p, mmu-miR-378a-3p, mmu-miR-378c, mmu-miR-384-3p, mmu-miR-488-3p, mmu-miR-494-3p, mmu-miR-6240, mmu-miR-96-5p, mmu-miR-99a-5p, mmu-miR-99b-3p

microRNA set: Igf1r
